Organism: Homo sapiens
Source: miEAA, HMDD precursor

microRNAs (18):
- hsa-mir-421
- hsa-mir-141
- hsa-mir-9-3
- hsa-mir-9-2
- hsa-mir-9-1
- hsa-let-7f-2
- hsa-mir-105-1
- hsa-mir-21
- hsa-mir-145
- hsa-mir-942
- hsa-mir-199a-1
- hsa-let-7i
- hsa-mir-222
- hsa-mir-199a-2
- hsa-mir-147b
- hsa-mir-302c
- hsa-mir-140
- hsa-mir-105-2

microRNA set: Biliary Tract Neoplasms
